Relations of Homo sapiens SEC14L2 in MSigDB transcription factor motif sets, through Pathway Commons

SEC14L2 has its expression controlled by LEF1; MAZ; RELA; SPI1; STAT1.